Cell type: tonsil squamous cell, palatine tonsil.copy
Species: Homo sapiens
Database: Human Reference Atlas ASCT+B tables
Located in: tonsil epithelium
Organ: palatine tonsil.copy

Protein markers (1):
THY1
